# urea transmembrane transporter activity

Organism: Rattus norvegicus
Source: Gene Ontology annotations
Aspect: molecular function
Evidence codes: IBA biological aspect of ancestor; IDA direct assay; IEA electronic annotation; ISO sequence orthology; NAS non-traceable author statement

Enables the transfer of urea from one side of a membrane to the other. Urea is the water soluble compound H2N-CO-NH2.

Genes annotated directly (7):
- Aqp9 (aquaporin 9): enables, IDA PMID:9733774; IBA
- Aqp3 (aquaporin 3 (Gill blood group)): enables, IBA
- Slc14a2 (solute carrier family 14 member 2): enables, IDA PMID:10215321; NAS PMID:11267655; IEA; IBA; 1 more
- Aqp7 (aquaporin 7): enables, IBA; ISO
- Aqp10 (aquaporin 10): enables, IBA
- Slc14a2_v3: enables, IDA PMID:10215321; NAS PMID:11267655; IEA; IBA; 1 more
- Slc14a1 (solute carrier family 14 member 1 (Kidd blood group)): enables, IDA PMID:8982255; IEA; IBA; ISO

Further genes annotated to more specific terms (1):
Aqp8

Identifier: GO:0015204
Parent terms: is a transmembrane transporter activity
Child terms with annotated genes: urea channel activity (4)
